nephrotoxicity
Homo sapiens, Harmonizome dataset GeneRIF Biological Term Annotations

Set type: biological term
Association: gene-biological term associations from literature-supported statements describing functions of genes
Measurement: association by literature curation

Genes (24):
PRKCB, ALAD, GSTM1, FABP1, SLC6A6, VDR, PPIA, ABCB1, TP53, CYP2C8, SLC47A1, EPO, CYP3A5, LCN2, ATR, ICAM1, CHEK2, ERCC1, SLC22A2, CYP2J2, SLC22A6, SLC31A1, HMOX1, HAVCR1
